HPO Gene-Disease Associations
Organism: Homo sapiens
Source: Harmonizome
Phenotype-causing gene mutations of human phenotypes from disease knowledgebases

## female infertility
Genes: FOXL2, PGR

## pelvic girdle muscle atrophy
Muscular atrophy affecting the muscles that attach to the pelvic girdle (the gluteal muscles, the lateral rotators, adductor magnus, adductor brevis, adductor longus, pectineus, and gracilis muscles). (Human Phenotype Ontology, HP_0008988)
Genes: SGCB, TRIM32, VCP

## thyroid hypoplasia
Developmental hypoplasia of the thyroid gland. (Human Phenotype Ontology, HP_0005990)
Genes: NKX2-5, NSDHL, PAX8, TSHR

## neonatal wrinkled skin of hands and feet
Genes: ATP6V0A2

## skin vesicle
A circumscribed, fluid-containing, epidermal elevation generally considered less than 10mm in diameter at the widest point. (Human Phenotype Ontology, HP_0200037)
Genes: DSC3

## duplication of the distal phalanx of the hallux
Genes: CANT1

## abnormal testosterone level
An anomalous concentration of testosterone in the blood. (Human Phenotype Ontology, HP_0030087)
Genes: SLC39A4

## susceptibility to herpesvirus
Genes: CD247, STAT1, TICAM1, UNC93B1

## abnormality of the vestibulocochlear nerve
Abnormality of the vestibulocochlear nerve, the eighth cranial nerve, which is involved in transmitting sound and equilibrium information from the inner ear to the brain. (Human Phenotype Ontology, HP_0009591)
Genes: COCH, HRAS, KARS1, NF2

## small intestinal polyposis
The presence of multiple polyps in the small intestine. (Human Phenotype Ontology, HP_0030256)
Genes: APC

## increased carrying angle
An abnormal increase in the carrying angle, which is the angle he long axis of the extended forearm as it lies lateral to the long axis of the arm. (Human Phenotype Ontology, HP_0003102)
Genes: SHOX

## bracket epiphysis of the middle phalanx of the 2nd finger
Genes: BMP2, BMPR1B, GDF5

## progressive sclerosis of skull base
Progressively increasing bone density of the skull base without significant changes in bony contour. (Human Phenotype Ontology, HP_0005477)
Genes: PTDSS1

## abnormality of the ulnar epiphyses
Genes: COL2A1

## abnormality of taste sensation
Genes: ELP1, SLC39A4, WNK1

## hypoplasia of the prostate
Genes: PHF6

## congenital onychodystrophy
Genes: KRT85

## increased megakaryocyte count
Increased megakaryocyte number, i.e., of platelet precursor cells, present in the bone marrow. (Human Phenotype Ontology, HP_0005513)
Genes: JAK2

## abnormality of the vena cava
Genes: SRCAP

## premature closure of fontanelles
Normally, the posterior and lateral fontanelles are obliterated by about six months after birth, the anterior fontanelle closes by about the middle of the second year. This term refers to the situation in which the fontanelles close at an inappropriately early time point. (Human Phenotype Ontology, HP_0005458)
Genes: CTSD, ERCC1

## epiphyseal deformities of tubular bones
Genes: COL2A1, GALNS, GLB1

## abnormality of tyrosine metabolism
An abnormality of a tyrosine metabolic process. (Human Phenotype Ontology, HP_0010917)
Genes: FAH, HPD, TAT

## absent nasal bridge
Genes: ACAN

## mild postnatal growth retardation
A mild degree of slow or limited growth after birth, being between two and three standard deviations below age- and sex-related norms. (Human Phenotype Ontology, HP_0001530)
Genes: CCBE1, CDAN1, PRKAR1A

## abnormal muscle glycogen content
Any anomaly in the amount of glycogen in muscle tissue. (Human Phenotype Ontology, HP_0012269)
Genes: ENO3, GYS1, PFKM

## abnormality of the substantia nigra
Genes: LRRK2, PRKN

## triceps aplasia
Absence of the triceps muscle. (Human Phenotype Ontology, HP_0009785)
Genes: LMX1B

## gonadal hypoplasia
Genes: BMP15, ERCC6

## abdominal aortic aneurysm
An aortic aneurysm that is located_in the abdominal aorta. (Human Disease Ontology, DOID_7693)
Genes: PRKG1

## severe hearing impairment
A severe form of hearing impairment. (Human Phenotype Ontology, HP_0012714)
Genes: GPSM2, TRIOBP

